Gene group: Unclassified acid anhydride hydrolases (AAH-U)
Species: Drosophila melanogaster
Database: FlyBase gene groups
Identifier: FBgg0001609
Parent terms: subgroup of Acid anhydride hydrolases (AAH)

Members (11):
- pn (prune)
- CG10581 (uncharacterized protein)
- NitFhit (Nitrilase and fragile histidine triad fusion protein)
- CG12746 (uncharacterized protein)
- Aps (Aps pyrophosphatase)
- Nurf-38 (Nucleosome remodeling factor - 38kD)
- mRNA-cap (mRNA-capping-enzyme)
- Datp (Diadenosine tetraphosphatase)
- CG8128 (uncharacterized protein)
- Aptx (aprataxin)
- CG15739 (uncharacterized protein)
